Organism: Homo sapiens
Source: ChEA3 tissue library, heart
Content: genes co-expressed with the factor in samples of this tissue

Co-expressed genes (300):
GPR148, KLK3, HEPACAM, OR13C9, POM121L2, RP11-217O12.1, AP003385.2, FAM231C, FAM47A, CLK3P2, ZNRF4, OR10A5, RP11-546B8.6, ZBED1P1, TTC24, NEUROD4, SPATA4, OR5B2, RARRES2P1, CTD-2353N24.1, RP1-161N10.1, AC009474.1, RP4-738P15.4, RP11-560B16.5, FTLP12,
RP11-151G12.2, CRYZP2, SLC17A6, TAS2R39, RP11-120I21.3, EEF1A1P40, RRM2P2, OR2L6P, OR1K1, RP11-349A22.2, RP3-323B6.1, RPSAP24, IQCF4P, LL0XNC01-105G4.3, TSPAN15, KRTAP10-1, AC097533.1, OR13C2, RP11-655M14.14, UQCRHP1, NMNAT1P3, GSTP1P1, DMAC1P1, OR52Q1P, RPL7AP72,
FUT5, UNC93B2, LL0XNC01-73E8.1, RP11-409K20.7, NMNAT1P1, AC073135.2, RP4-673D20.4, RP11-78F17.3, OR10J3, RP11-320N7.1, OR9A3P, NENFP1, LINC01556, RP11-20P5.2, RPL15P4, RP11-96J19.1, RP11-483E23.4, OR55B1P, CTA-313A17.5, RP1-137F1.3, DOK4, RP11-346J10.3, CTB-50L17.2, RPL21P54, SPACA5B,
RP11-185O21.1, RP3-435K13.1, OR7E87P, RP11-49G2.4, RP4-743O11.1, RP3-363L9.1, RP11-77P16.3, RP11-137P24.5, AC008069.2, CTD-2060C23.1, RP11-959F10.6, SSU72P1, RP1-303A1.1, MTND5P41, GRPEL2P3, RP11-591L14.1, GMFBP1, FAM90A7, HMGN2P7, OR56A5, HMGN2P10, AK4P6, CTD-2298J14.1, RP3-422G23.3, TRBV4-2,
OR4K8P, RP11-146F11.2, IGKV2OR2-8, CLPSL1, TRAV5, RP11-169K19.1, OR2L8, RP11-109L13.5, RP11-702F3.2, NIFKP6, AC078899.3, KRT18P13, OR52T1P, RP11-1006G14.3, RP11-267N12.2, NPM1P52, RP11-454K7.2, FAM197Y6, HMX2, RP11-403B2.3, CALM1P1, RP11-74K11.1, NANOGNBP1, AC138517.5, RP11-96J15.1,
RP1-138A5.2, SLC9B1P4, COX11P1, CTB-14A14.2, RP11-286B5.1, CTD-2571E19.3, RP11-427E4.1, AP000654.5, OR2X1P, COX6CP3, SUB1P2, C1QTNF8, LSM1P2, NDUFA5P3, SPCS2P3, RP11-98D18.7, FKBP4P7, CTD-2218K11.3, GAS2L1P1, RP11-115A15.2, RP11-708L7.7, MTND1P28, QTRT1P1, RP11-811I15.1, RP11-472F14.4,
KRT18P67, RP11-39H3.1, SNRPCP6, CTAG1B, GJA10, RP11-178D12.2, CTD-2230M5.3, RP11-540B6.2, AQP12A, RP11-98H4.1, GS1-115M3.4, RP11-137D19.1, RP11-846F4.11, CYCSP12, AC109638.1, LYPLA2P3, RP11-192I24.1, RP3-384D21.2, KRT8P30, IGKV1OR22-1, RP11-341D18.2, SMPD4P2, CCNQP3, AKAP8P1, HNRNPRP2,
RAB9BP1, RP11-401G5.1, PPP1R26P3, AC005077.7, CTB-88F18.4, RP11-278I4.1, RPL12P45, RP4-539M6.18, OR51A1P, TMF1P1, GS1-214D18.3, VN1R79P, CTD-2593A12.3, FTLP17, ST6GALNAC2P1, PGAM4P1, GAPDHP34, RP11-753B7.2, ILF2P2, RP11-158O16.1, PTH2, RP11-583F24.5, RP11-639F1.2, RP11-129H15.4, EIF1P2,
KRTAP17-1, GTF2IP8, CNN2P7, KRT8P25, AC007559.1, HSPE1P1, VTA1P2, RPS3AP1, RP11-114H7.2, TXNP2, RP11-183K14.1, LAMTOR3P1, HMGN2P21, AC079809.2, RP11-325K19.3, SFPQP1, AC092646.1, VENTXP3, ZNF735, RP11-61F5.1, C1QBPP1, RP11-108B14.1, NDUFA5P12, GEMIN2P2, RSL24D1P2,
BX072566.1, RP11-393K19.1, RP11-184C23.1, HMGB3P23, RP1-215K18.4, CTAG1A, RP1-203C2.2, UBE2CP4, RP11-12N13.1, CACNG5, RP11-713C19.1, RPS4XP23, CTD-2315A10.2, RP11-70F11.2, HNRNPDLP2, PMPCAP1, OR7E108P, RP11-29O6.2, CTD-2576D5.3, AC010740.1, LAPTM4BP2, EI24P1, SAPCD2P1, IL25, HMGN2P23,
MRPL48P1, RPL7L1P5, GCSHP1, FGFR3P6, CTD-2542C24.3, MTND1P19, LIN28AP2, RP5-1106H14.1, TUBB7P, RP5-930J4.5, HMGB3P30, DASS-312M4.10, ZNF725P, RP11-175I17.6, ZNF736P7Y, IGLCOR22-1, OR13C5, DAMA-236L13.19, OR7E96P, RP11-335E8.1, RP11-520H14.1, TCEA1P1, HMGB1P13, OR52E7P, SNRPCP2,
MTND6P24, RP11-313I2.5, RP5-1107A17.2, DAZAP2P1, HMGB3P2, GTF2IP2, RP11-616L12.4, RPS24P1, KB-1562D12.3, RP11-550I15.1, NFYAP1, LYPLA1P2, HSPA8P20, FAM149B1P1, AC007204.3, PRPF38AP1, VTI1BP3, OR2M2, AC093166.3, OR5F2P, PRELID1P2, SOCS5P3, CCDC70, PIN1P1, CSTP2

Transcription factor: NEUROG1 (neurogenin 1)
